Organism: Mus musculus
Source: Gene Ontology annotations
Aspect: biological process
Evidence codes: IEA electronic annotation; ISO sequence orthology; ISS sequence or structural similarity

Genes annotated directly (1):
- Slc45a1 (solute carrier family 45, member 1): involved in, ISS; IEA; ISO

Further genes annotated to more specific terms (1):
- Mfsd1 (major facilitator superfamily domain containing 1)

GO term: transmembrane transport from lysosomal lumen to cytosol
The directed movement of a solute from the lysosomal lumen across the lysosomal membrane and into the cytosol.
Identifier: GO:0170063
Synonyms: export from lysosome lumen to cytosol
Parent terms: is a lysosomal transport; is a vacuolar transmembrane transport
Child terms with annotated genes: dipeptide transmembrane transport from lysosomal lumen to cytosol (1)
